GO term: low-density lipoprotein receptor particle metabolic process
Species: Rattus norvegicus
Database: Gene Ontology annotations
Description: The chemical reactions and pathways involving low-density lipoprotein receptors.
Identifier: GO:0032799
Synonyms: LDL receptor metabolic process; low-density lipoprotein receptor metabolic process; low-density lipoprotein receptor metabolism
Parent terms: is a receptor metabolic process
Child terms with annotated genes: low-density lipoprotein particle receptor catabolic process (1)
Aspect: biological process
Evidence codes: ISO sequence orthology

Genes annotated directly (1):
- Pcsk9 (proprotein convertase subtilisin/kexin type 9): acts upstream of or within, ISO
